AURINTRICARBOXYLIC ACID
Homo sapiens, Probes & Drugs

Targets (51):
- ALDH1A1 (aldehyde dehydrogenase 1 family member A1): biochemical pActivity 4.55
- ALOX12 (arachidonate 12-lipoxygenase, 12S type): biochemical pActivity 4.95
- ALOX15 (arachidonate 15-lipoxygenase): biochemical pActivity 5.8
- AMPC: biochemical pActivity 5.05
- APEX1 (apurinic/apyrimidinic endodeoxyribonuclease 1): biochemical pActivity 6.12
- ATG4B (autophagy related 4B cysteine peptidase): biochemical pActivity 5.89
- BLM (BLM RecQ like helicase): biochemical pActivity 5.71
- BRCA1 (BRCA1 DNA repair associated): biochemical pActivity 4.85
- C9 (complement C9): biochemical pActivity 6.3
- CBS (cystathionine beta-synthase): biochemical pActivity 4.7
- CTH (cystathionine gamma-lyase): biochemical pActivity 5.75; cellular pActivity 4.46
- CYP1A2 (cytochrome P450 family 1 subfamily A member 2): biochemical pActivity 5.0
- CYP2C19 (cytochrome P450 family 2 subfamily C member 19): biochemical pActivity 4.6
- CYP2C9 (cytochrome P450 family 2 subfamily C member 9): biochemical pActivity 4.8
- CYP2D6 (cytochrome P450 family 2 subfamily D member 6 (gene/pseudogene)): biochemical pActivity 4.4
- FBXO3 (F-box protein 3): biochemical pActivity 4.45
- GMNN (geminin DNA replication inhibitor): biochemical pActivity 4.45
- GNAI1 (G protein subunit alpha i1): biochemical pActivity 4.8
- GROL: biochemical pActivity 6.14
- GROS: biochemical pActivity 6.14
- HIF1A (hypoxia inducible factor 1 subunit alpha): biochemical pActivity 4.9
- HPGD (15-hydroxyprostaglandin dehydrogenase): biochemical pActivity 5.48
- HSD17B10 (hydroxysteroid 17-beta dehydrogenase 10): biochemical pActivity 5.5
- HSPD1 (heat shock protein family D (Hsp60) member 1): biochemical pActivity 5.5
- HSPE1 (heat shock protein family E (Hsp10) member 1): biochemical pActivity 5.5
- IKBKB (inhibitor of nuclear factor kappa B kinase subunit beta): biochemical pActivity 5.27
- IMPA1 (inositol monophosphatase 1): biochemical pActivity 4.93
- KDM4E (lysine demethylase 4E): biochemical pActivity 4.57
- KMT2A (lysine methyltransferase 2A): biochemical pActivity 5.0
- L3MBTL1 (L3MBTL histone methyl-lysine binding protein 1): biochemical pActivity 7.45
- LEF: biochemical pActivity 4.9
- LMNA (lamin A/C): biochemical pActivity 4.65
- MAP2K3 (mitogen-activated protein kinase kinase 3): cellular pActivity 4.85
- MAPT (microtubule associated protein tau): biochemical pActivity 4.47
- MPG (N-methylpurine DNA glycosylase): biochemical pActivity 6.7
- MYC (MYC proto-oncogene, bHLH transcription factor): cellular pActivity 4.85
- NFO: biochemical pActivity 6.15
- PKM (pyruvate kinase M1/2): biochemical pActivity 6.8
- PMP22 (peripheral myelin protein 22): biochemical pActivity 4.17
- POLB (DNA polymerase beta): biochemical pActivity 7.65
- POLH (DNA polymerase eta): biochemical pActivity 7.12
- POLI (DNA polymerase iota): biochemical pActivity 7.12
- PTPN11 (protein tyrosine phosphatase non-receptor type 11): biochemical pActivity 5.35
- RECQL (RecQ like helicase): biochemical pActivity 6.55
- REP: biochemical pActivity 5.75
- RGS12 (regulator of G protein signaling 12): biochemical pActivity 4.8
- TDP1 (tyrosyl-DNA phosphodiesterase 1): biochemical pActivity 7.7
- THPO (thrombopoietin): biochemical pActivity 5.5
- THRB (thyroid hormone receptor beta): biochemical pActivity 5.05
- TSHR (thyroid stimulating hormone receptor): biochemical pActivity 5.5
- USP2 (ubiquitin specific peptidase 2): biochemical pActivity 5.95
